Organism: Homo sapiens
Source: Harmonizome dataset dbGAP Gene-Trait Associations
Set type: trait
Association: gene-trait associations curated from genetic association studies
Measurement: genetic association by data aggregation from genome-wide association and other genetic association studies

Genes (13):
- MSRB3 (methionine sulfoxide reductase B3)
- ROBO2 (roundabout guidance receptor 2)
- PRKCH (protein kinase C eta)
- PDE4D (phosphodiesterase 4D)
- LMBR1 (limb development membrane protein 1)
- RBFOX1 (RNA binding fox-1 homolog 1)
- CWF19L2 (CWF19 like cell cycle control factor 2)
- FRMD6 (FERM domain containing 6)
- AFG2A (AAA ATPase AFG2A)
- MAPK10 (mitogen-activated protein kinase 10)
- CAMK1D (calcium/calmodulin dependent protein kinase ID)
- CDH13 (cadherin 13)
- DLG2 (discs large MAGUK scaffold protein 2)

Gene set: Calcium-Binding Proteins
disease cluster belonging to disease group metabolic (Genetic Association Database)
